GO term: response to clozapine
Species: Rattus norvegicus
Database: Gene Ontology annotations
Description: Any process that results in a change in state or activity of a cell or an organism (in terms of movement, secretion, enzyme production, gene expression, etc.) as a result of a clozapine stimulus.
Identifier: GO:0097338
Parent terms: is a response to nitrogen compound
Aspect: biological process
Evidence codes: IEP expression pattern

Genes annotated directly (1):
- Arhgdia (Rho GDP dissociation inhibitor alpha): involved in, IEP PMID:22960606
